Gene list: positive regulation of supramolecular fiber organization (GO:1902905)
Species: Drosophila melanogaster
Database: FlyEnrichr library GO Biological Process 2018
Set type: genes annotated to a Gene Ontology biological process

Genes (27):
CG1674, chb, chinmo, DAAM, dco, dia, flr, hep, IRSp53, Jupiter, Lam, mlt, Mtl, Nedd4, nod, Nup98-96, Rack1, RhoBTB, RhoU, sals, shi, spas, Ssrp, svr, Tm2,
Vrp1, Whamy
